negative regulation of transforming growth factor beta receptor signaling pathway (GO:0030512)
Drosophila melanogaster, FlyEnrichr library GO Biological Process GeneRIF Predicted zscore

Set type: genes predicted for the term from their co-expression with genes already linked to it

Genes (32):
- ck (crinkled)
- disp (dispatched)
- gig (gigas)
- Nipped-B (Nipped-B)
- sxc (super sex combs)
- DIP2 (DISCO Interacting Protein 2)
- alpha-Cat (alpha Catenin)
- mop (myopic)
- PlexA (Plexin A)
- par-6 (par-6)
- Dredd (Death related ced-3/Nedd2-like caspase)
- mTor (mechanistic Target of rapamycin)
- Stat92E (Signal-transducer and activator of transcription protein at 92E)
- RtGEF (Rho-type guanine nucleotide exchange factor)
- Ada2a (transcriptional Adaptor 2a)
- Cyfip (Cytoplasmic FMR1 interacting protein)
- chico (chico)
- kug (kugelei)
- Eph (Eph receptor tyrosine kinase)
- Ephrin (ephrin)
- sl (small wing)
- Chc (Clathrin heavy chain)
- Hem (HEM-protein)
- Nipped-A (Nipped-A)
- Brf (Brf RNA polymerase III subunit)
- Dark (Death-associated APAF1-related killer)
- Src42A (Src oncogene at 42A)
- Vps35 (Vacuolar protein sorting 35)
- Rme-8 (Receptor mediated endocytosis 8)
- Map205 (Microtubule-associated protein 205)
- pins (partner of inscuteable)
- CG3632 (uncharacterized protein)
